Organism: Gallus gallus
Source: Gene Ontology annotations
Aspect: biological process
Evidence codes: IEA electronic annotation

Genes annotated directly (1):
- ENTPD7 (ectonucleoside triphosphate diphosphohydrolase 7): involved in, IEA

GO term: CTP catabolic process
The chemical reactions and pathways resulting in the breakdown of CTP, cytidine 5'-triphosphate.
Identifier: GO:0006254
Synonyms: CTP breakdown; CTP catabolism; CTP degradation; CTP hydrolysis
Parent terms: is a nucleoside triphosphate catabolic process; is a pyrimidine ribonucleoside triphosphate catabolic process; is a pyrimidine ribonucleotide catabolic process; is a CTP metabolic process
